Organism: Homo sapiens
Source: DSigDB
Evidence: PubChem bioassay activity

Targets (12):
- ALOX15 (arachidonate 15-lipoxygenase): Potency 12.5893 uM
- CYP1A2 (cytochrome P450 family 1 subfamily A member 2)
- CYP2D6 (cytochrome P450 family 2 subfamily D member 6 (gene/pseudogene)): Potency 0.02 uM
- CYP3A4 (cytochrome P450 family 3 subfamily A member 4): Potency 0.3162 uM; Potency 3.1623 uM
- EGFR (epidermal growth factor receptor): EGFR IC50 100.0 uM
- EHMT2 (euchromatic histone lysine methyltransferase 2): Potency 8.9125 uM; Potency 12.5893 uM
- HPGD (15-hydroxyprostaglandin dehydrogenase): Potency 28.1838 uM
- MAPK1 (mitogen-activated protein kinase 1): Potency 0.1995 uM; Potency 0.5012 uM; Potency 0.8913 uM
- MAPT (microtubule associated protein tau): Potency 14.1254 uM; Potency 25.1189 uM; Potency 35.4813 uM
- STK33 (serine/threonine kinase 33)
- TDP1 (tyrosyl-DNA phosphodiesterase 1): Potency 4.042 uM; Potency 4.6109 uM; Potency 6.4062 uM; Potency 6.5131 uM
- VDR (vitamin D receptor): Potency 39.8107 uM; Potency 8.9125 uM

Compound: U0126
